myoblast fusion (GO:0007520)
Danio rerio, FishEnrichr library GO Biological Process GeneRIF Predicted zscore

Set type: genes predicted for the term from their co-expression with genes already linked to it

Genes (101):
actc2, actn2b, ajuba, akt2, alcama, amotl2a, arxa, ascl1b, atp1a2a, atp2a1, boc, cav1, cav3, cdh2, cdon, cemip2, chrnd, cldn5a, col18a1a, col2a1b, col4a5, col4a6, dbx1b, dla, dld,
dtnba, dusp6, epha4a, ephb4a, ephb4b, ewsr1a, fbn3, fgfr2, fras1, frem1b, frem3, fzd2, fzd7a, gas6, gli1, gli2a, gli2b, hapln1a, hgfa, hoxd4a, hsp90aa1.1, hspb7, igf2bp1, inppl1a, isl2a,
jam3b, lamb1a, ldb3a, lrrc39, macf1a, mdka, mef2ca, meis1b, meis3, msrb3, mybpc2b, myh10, mylpfa, myo18aa, myo18ab, naca, neurog1, ngs, notch3, nr2f1a, nr2f2, otpa, paics, plod1a, ppp2r3a,
rapsn, rock2a, rpl5a, slit3, smad1, smo, smyd1b, smyhc1, stac3, tbx2b, tfap2a, tmod4, tnnt2c, tnnt3a, tpm4a, trim63a, unc45b, vclb, vdac2, vgll4b, vsx2, wls, yap1, ybx1, zbtb16a,
zeb1b
